Organism: Homo sapiens
Source: miEAA, GO Annotations indirect mature

microRNAs (132):
hsa-miR-6860, hsa-miR-16-5p, hsa-miR-134-5p, hsa-miR-620, hsa-miR-7-5p, hsa-miR-4781-3p, hsa-miR-3665, hsa-miR-661, hsa-miR-3154, hsa-miR-6756-5p, hsa-miR-4789-3p, hsa-miR-4793-3p, hsa-miR-4736, hsa-miR-1233-5p, hsa-miR-335-5p, hsa-miR-4683, hsa-miR-506-5p, hsa-miR-125b-5p, hsa-miR-199a-5p, hsa-miR-4468, hsa-miR-6868-5p, hsa-miR-9500, hsa-miR-4300, hsa-miR-363-5p, hsa-miR-483-3p,
hsa-miR-920, hsa-miR-4651, hsa-miR-4252, hsa-miR-3185, hsa-miR-6726-5p, hsa-miR-211-3p, hsa-miR-6090, hsa-miR-6745, hsa-miR-1231, hsa-miR-1909-3p, hsa-miR-196a-3p, hsa-miR-26b-5p, hsa-miR-6820-5p, hsa-miR-632, hsa-miR-608, hsa-miR-6893-5p, hsa-miR-1253, hsa-miR-339-5p, hsa-miR-3127-5p, hsa-miR-4498, hsa-miR-3680-5p, hsa-miR-6512-3p, hsa-miR-5189-5p, hsa-miR-6757-5p, hsa-miR-6880-5p,
hsa-miR-6766-5p, hsa-miR-6748-5p, hsa-miR-940, hsa-let-7b-5p, hsa-miR-6769b-5p, hsa-miR-1825, hsa-miR-224-5p, hsa-miR-612, hsa-miR-98-5p, hsa-miR-345-5p, hsa-miR-4799-3p, hsa-miR-4763-3p, hsa-miR-8485, hsa-miR-766-3p, hsa-miR-6808-5p, hsa-miR-6757-3p, hsa-miR-4483, hsa-miR-5196-5p, hsa-miR-939-3p, hsa-miR-193b-3p, hsa-miR-1270, hsa-miR-4270, hsa-miR-5195-3p, hsa-miR-4720-5p, hsa-miR-6782-5p,
hsa-miR-548o-3p, hsa-miR-654-5p, hsa-miR-3128, hsa-miR-520d-5p, hsa-miR-1285-3p, hsa-miR-541-3p, hsa-miR-6722-3p, hsa-miR-195-5p, hsa-miR-6778-5p, hsa-miR-9-5p, hsa-miR-7515, hsa-miR-1207-5p, hsa-miR-522-3p, hsa-miR-4692, hsa-miR-1229-3p, hsa-miR-23b-3p, hsa-miR-15a-5p, hsa-miR-6754-5p, hsa-miR-15b-5p, hsa-miR-3196, hsa-miR-4747-5p, hsa-miR-8064, hsa-miR-5582-3p, hsa-miR-124-3p, hsa-miR-4514,
hsa-miR-19a-3p, hsa-miR-4492, hsa-miR-6769a-5p, hsa-miR-483-5p, hsa-miR-361-3p, hsa-miR-6720-5p, hsa-miR-3180-5p, hsa-miR-1291, hsa-miR-6849-3p, hsa-miR-7703, hsa-miR-6134, hsa-miR-4690-5p, hsa-miR-6827-5p, hsa-miR-199b-5p, hsa-miR-615-3p, hsa-miR-324-5p, hsa-miR-5001-5p, hsa-miR-1-3p, hsa-miR-762, hsa-miR-6081, hsa-miR-3187-5p, hsa-miR-524-5p, hsa-miR-4441, hsa-miR-1293, hsa-miR-145-5p,
hsa-miR-5694, hsa-miR-5591-5p, hsa-miR-183-5p, hsa-miR-508-5p, hsa-miR-1323, hsa-miR-5588-5p, hsa-miR-4288

microRNA set: leukotriene metabolic process (GO:0006691)
